Organism: Homo sapiens
Source: miEAA, miRWalk Pathways mature

microRNAs (43):
hsa-let-7a-5p hsa-let-7b-5p hsa-let-7d hsa-let-7i-5p hsa-miR-1-3p hsa-miR-10a-5p hsa-miR-124-3p hsa-miR-125b-5p hsa-miR-128-3p hsa-miR-148a-3p hsa-miR-148b-3p hsa-miR-16-5p hsa-miR-17-3p hsa-miR-17-5p hsa-miR-181a-5p hsa-miR-18a-3p hsa-miR-19b-3p hsa-miR-200c-3p hsa-miR-203a-3p hsa-miR-20a-5p hsa-miR-21-5p hsa-miR-221-3p hsa-miR-224-5p hsa-miR-26b-5p hsa-miR-27b-3p
hsa-miR-296-3p hsa-miR-30c-5p hsa-miR-324-5p hsa-miR-326 hsa-miR-331-3p hsa-miR-335-5p hsa-miR-338-3p hsa-miR-455-3p hsa-miR-504-5p hsa-miR-615-3p hsa-miR-744-3p hsa-miR-877-3p hsa-miR-92a-3p hsa-miR-92b-3p hsa-miR-93-3p hsa-miR-96-5p hsa-miR-98-5p hsa-miR-99a-5p

microRNA set: WP117 GPCRs Other
